Organism: Homo sapiens
Source: Harmonizome dataset DISEASES Text-mining Gene-Disease Association Evidence Scores 2025
Set type: disease
Association: gene-disease associations from automated text-mining of biomedical literature
Measurement: association by text-mining

Genes (25):
- ERVFRD-1 (endogenous retrovirus group FRD member 1, envelope)
- ERV3-1 (endogenous retrovirus group 3 member 1, envelope)
- ERVW-1 (endogenous retrovirus group W member 1, envelope)
- BPIFB6 (BPI fold containing family B member 6)
- HEPH (hephaestin)
- PON1 (paraoxonase 1)
- LCN9 (lipocalin 9)
- HERPUD1 (homocysteine inducible ER protein with ubiquitin like domain 1)
- HP (haptoglobin)
- GALM (galactose mutarotase)
- TNNI3 (troponin I3, cardiac type)
- AVPR2 (arginine vasopressin receptor 2)
- ALB (albumin)
- RPA4 (replication protein A4)
- TMEM147 (transmembrane protein 147)
- CRP (C-reactive protein)
- EPHA5 (EPH receptor A5)
- TPT1 (tumor protein, translationally-controlled 1)
- DTNB (dystrobrevin beta)
- PLAT (plasminogen activator, tissue type)
- LY6D (lymphocyte antigen 6 family member D)
- CENPV (centromere protein V)
- PLG (plasminogen)
- DERA (deoxyribose-phosphate aldolase)
- KRT76 (keratin 76)

Gene list: Dirofilariasis
A filariasis that is a zoonotic infection caused by nematodes Dirofilaria immitis or Dirofilaria repens, which are transmitted to humans from dogs, cats, wolves and coyotes by infected mosquitoes. The disease manifests as either subcutaneous nodules or pulmonary lesions. (Human Disease Ontology, DOID_1082)
